GO term: steroid hormone receptor signaling pathway
Species: Mus musculus
Database: Gene Ontology annotations
Description: The series of molecular signals mediated by a steroid hormone binding to a receptor.
Identifier: GO:0043401
Synonyms: steroid hormone mediated signalling; steroid hormone-mediated signaling pathway
Parent terms: is a hormone-mediated signaling pathway; part of cellular response to steroid hormone stimulus
Child terms with annotated genes: nuclear receptor-mediated steroid hormone signaling pathway (65)
Aspect: biological process
Evidence codes: IBA biological aspect of ancestor; IEA electronic annotation; ISO sequence orthology; ISS sequence or structural similarity

Genes annotated directly (6):
- Abhd2 (abhydrolase domain containing 2): involved in, ISS; IBA; IEA; ISO
- Esr1 (estrogen receptor 1 (alpha)): involved in, IEA; ISO
- Or51e2 (olfactory receptor family 51 subfamily E member 2): involved in, ISS; IEA; ISO
- Zdhhc7 (zinc finger, DHHC domain containing 7): acts upstream of or within, ISO | involved in, IEA; ISO
- Pgr (progesterone receptor): involved in, IEA
- Gper1 (G protein-coupled estrogen receptor 1): involved in, IEA; ISO

Further genes annotated to more specific terms (59):
- Zmiz1 (zinc finger, MIZ-type containing 1)
- Park7 (Parkinson disease (autosomal recessive, early onset) 7)
- Nr3c2 (nuclear receptor subfamily 3, group C, member 2)
- Kdm4c (lysine (K)-specific demethylase 4C)
- Taf7 (TATA-box binding protein associated factor 7)
- Cst11 (cystatin 11)
- Pias2 (protein inhibitor of activated STAT 2)
- Dnaja1 (DnaJ heat shock protein family (Hsp40) member A1)
- Esrrb (estrogen related receptor, beta)
- Med1 (mediator complex subunit 1)
- Kdm3a (lysine (K)-specific demethylase 3A)
- Ahr (aryl-hydrocarbon receptor)
- Ncoa1 (nuclear receptor coactivator 1)
- Nkx3-1 (NK3 homeobox 1)
- Hdac2 (histone deacetylase 2)
- Ptges3 (prostaglandin E synthase 3)
- Paqr8 (progestin and adipoQ receptor family member VIII)
- Nr3c1 (nuclear receptor subfamily 3, group C, member 1)
- Errfi1 (ERBB receptor feedback inhibitor 1)
- Rwdd1 (RWD domain containing 1)
- Ddx5 (DEAD box helicase 5)
- Ube3a (ubiquitin protein ligase E3A)
- Esrra (estrogen related receptor, alpha)
- Psmc3ip (proteasome (prosome, macropain) 26S subunit, ATPase 3, interacting protein)
- Ppara (peroxisome proliferator activated receptor alpha)
- Trerf1 (transcriptional regulating factor 1)
- Klf9 (Kruppel-like transcription factor 9)
- Rhoa (ras homolog family member A)
- Rxrg (retinoid X receptor gamma)
- Jak2 (Janus kinase 2)
- AA986860 (expressed sequence AA986860)
- Nedd4 (neural precursor cell expressed, developmentally down-regulated 4)
- Ddx17 (DEAD box helicase 17)
- Esrrg (estrogen-related receptor gamma)
- Ppargc1b (peroxisome proliferative activated receptor, gamma, coactivator 1 beta)
- Vdr (vitamin D (1,25-dihydroxyvitamin D3) receptor)
- Fkbp4 (FK506 binding protein 4)
- Tmf1 (TATA element modulatory factor 1)
- Rbfox2 (RNA binding protein, fox-1 homolog (C. elegans) 2)
- Rxra (retinoid X receptor alpha)
- Scgb2a2 (secretoglobin, family 2A, member 2)
- Esr2 (estrogen receptor 2 (beta))
- Wbp2 (WW domain binding protein 2)
- Ar (androgen receptor)
- Padi2 (peptidyl arginine deiminase, type II)
- Rxrb (retinoid X receptor beta)
- Ubr5 (ubiquitin protein ligase E3 component n-recognin 5)
- Src (src proto-oncogene, non-receptor tyrosine kinase)
- Daxx (Fas death domain-associated protein)
- Paqr7 (progestin and adipoQ receptor family member VII)
- Calcoco1 (calcium binding and coiled coil domain 1)
- Pde3a (phosphodiesterase 3A, cGMP inhibited)
- Ywhah (tyrosine 3-monooxygenase/tryptophan 5-monooxygenase activation protein, eta polypeptide)
- Carm1 (coactivator-associated arginine methyltransferase 1)
- Safb (scaffold attachment factor B)
- Pou4f2 (POU domain, class 4, transcription factor 2)
- Phb1 (prohibitin 1)
- Trip4 (thyroid hormone receptor interactor 4)
- Ccdc62 (coiled-coil domain containing 62)
